# ZKSCAN3 (zinc finger with KRAB and SCAN domains 3)

Organism: Homo sapiens
Source: ChEA3, GTEx co-expression library
Content: the 300 genes whose expression follows the factor's most closely across GTEx samples

Co-expressed genes (300):
ZNF665, AP3M1, ZMYM1, EIF2D, FAM111A-DT, ZNF234, PARP16, FPGT, RBM43, PHC3, BTN2A3P, ETAA1, SMARCE1, ZNF619, ZNF45, CEP44, PARN, KHNYN, VMAC, ZNF225, PRIMPOL, TAF1, ASRGL1, NEMP1, THOC2,
ZNF572, ZNF765, TRMT10B, ZNF701, HFE, EIF2S3, YWHAE, DBR1, ZNF808, ADORA1, RAD50, SEC14L1P1, ATP6V1F, SIX5, NR4A2, ZC3HAV1L, ZNF691, ZNF564, PRKCZ, TRIM4, SCYL3, DNAJC13, PHYHIPL, DCAF17, MED17,
NOVA2, REST, FBXL12, MTAP, CTPS2, ZNF500, ZXDA, PBRM1, ZNF224, ACSL6, MCM9, ZNF845, CSMD1, TENT2, CACNG7, SERP2, NSMCE4A, LRRC4B, KBTBD11, ZSCAN25, FSD1, NEK9, LMTK3, CDPF1, CTNND2,
CYB5R5, VPS13B, TCEAL5, ASPNAT, RAB11FIP4, ZNF345, ZNF561, ZNF616, RYK, ZNF284, BRINP1, SMAD4, RNFT2, SLC30A6, TMEM218, PHACTR3, ZNF852, TSPAN7, KIF1A, ANKRA2, EVI5L, TTBK1, CASP8AP2, VSTM2B, DISP3,
APC2, ZNF397, CASKIN1, RUNDC3A, FAIM2, ZNF3, CDC23, GATAD1, VIRMA, FAM169A, MRE11, ZNF343, MTX3, MRI1, ZNF491, SEMA6B, PPP2R2B, EIF2B1, MAPT, CMC2, PIK3R4, DVL3, THG1L, CELF5, NUP43,
ZKSCAN8, PPP2R2C, FAM219A, WDR5B, FBXW8, SETDB2, STAT6, TRMT13, MAP3K10, ZSCAN12, ZNF417, KIF5C, KCNQ2, ASPHD1, NOL4, DCP1B, PHB2, DLGAP3, SEC23IP, PRP4K, WDR11, CPNE6, CDIP1, HCN2, GNAO1,
SMAD5, RIMS4, ZNF813, FBXO2, SNN, BLOC1S5, AASDH, ZNF627, SNTG1, ZNF699, GDF1, RNR2, ARNT, KIAA0319, NKAPP1, LENG8-AS1, JPH3, ZNF718, ALG10B, DLG4, SH3GL3, CTNNA2, CELF4, MAML1, NFAT5,
ZNF791, APBA2, RIC1, ZNF180, GTF2IRD2B, TIRAP, MAPRE3, CEND1, FBLL1, KCNIP1, STK32C, WSCD1, LRRTM2, PIANP, CEP15, STMN3, SPATA2, RRP8, SEPTIN3, ZNF12, TRPM7, CORO2B, ZBTB1, SHPRH, ABHD8,
MTR, ERBB4, FAM107A, ARNT2, IPO8, CAMTA1, ZBED5, WASHC4, CTDSP2, BRSK1, DYNLL2, SPOCK2, ZCCHC9, DPYSL2, CCDC122, TAGLN3, PGBD5, RPL10A, BTBD7, EIF3E, MIR9-2HG, ANKS1B, BAALC, ADGRB2, HPS3,
MKS1, DPF1, RNF157, MAPK8IP2, RBMX, LGI1, CSMD3, NYAP1, GTF3C3, KCNJ9, HABP4, CSPG5, CA11, NPHP3, FSAF1, OMG, UNC45A, SHISA7, SMIM45, TMEM59L, PIN1, SPICE1, NONO, NOL8, DORIP1,
ATP6V0C, ATP6V0E2, CNNM1, FBXL4, CADM2, THAP6, NIPBL, LANCL2, TERF2IP, ZNF337-AS1, PODXL2, GPR85, GDAP1L1, MT3, POU3F3, ADGRB1, RPL5, ZNF268, GRIN1, DENND4C, RGS7, ZNF558, TNRC18, SYT11, LDAH,
NRG3, GIT1, DSCAM, GPRC5B, MAPK10, U2SURP, HELQ, MED22, APBA1, GNL1, CRB1, LATS1, NUP160, JPH4, SYT3, EIF3F, ZNF136, ICE2, DEAF1, LSAMP, GRIA2, TMEM161B, ERI3, PPWD1, TRIP11
